Factor: NR4A2 (nuclear receptor subfamily 4 group A member 2)
Species: Homo sapiens
Database: ChIP-Atlas target genes
Method: ChIP-seq peaks within 1 kb of the transcription start site, averaged over public experiments; at most 1,000 genes are listed

Genes ranked by mean peak score (12):
- RGPD2 (RANBP2 like and GRIP domain containing 2)
- RGPD1 (RANBP2 like and GRIP domain containing 1)
- SNX16 (sorting nexin 16)
- PITX3 (paired like homeodomain 3)
- TH (tyrosine hydroxylase)
- RET (ret proto-oncogene)
- NEUROG2 (neurogenin 2)
- CDKN1A (cyclin dependent kinase inhibitor 1A)
- THBS1 (thrombospondin 1)
- GATA3 (GATA binding protein 3)
- CYP11B2 (cytochrome P450 family 11 subfamily B member 2)
- CCL2 (C-C motif chemokine ligand 2)
